GO0006919 activation of cysteine type endopeptidase activity involved in apoptotic process
Homo sapiens, miEAA, miRWalk GO mature

microRNAs (126):
- hsa-miR-10a-5p
- hsa-miR-550a-3p
- hsa-miR-183-5p
- hsa-miR-34b-3p
- hsa-miR-423-3p
- hsa-miR-217-5p
- hsa-miR-32-5p
- hsa-miR-15b-5p
- hsa-miR-196a-5p
- hsa-miR-155-5p
- hsa-miR-124-3p
- hsa-miR-429
- hsa-miR-138-5p
- hsa-miR-21-5p
- hsa-miR-455-3p
- hsa-miR-423-5p
- hsa-let-7i-5p
- hsa-miR-1301-3p
- hsa-miR-483-3p
- hsa-miR-615-3p
- hsa-miR-24-3p
- hsa-miR-19b-1-5p
- hsa-miR-19b-3p
- hsa-miR-296-5p
- hsa-miR-92a-3p
- hsa-miR-106b-3p
- hsa-miR-1-3p
- hsa-miR-200a-3p
- hsa-miR-340-5p
- hsa-miR-148a-3p
- hsa-miR-215-5p
- hsa-miR-16-5p
- hsa-miR-130b-3p
- hsa-miR-29a-3p
- hsa-miR-190a-5p
- hsa-miR-449c-5p
- hsa-let-7g-5p
- hsa-miR-122-5p
- hsa-miR-197-3p
- hsa-miR-221-3p
- hsa-miR-328-3p
- hsa-miR-324-3p
- hsa-miR-146a-5p
- hsa-miR-365a-3p
- hsa-miR-20b-5p
- hsa-miR-135a-5p
- hsa-miR-940
- hsa-miR-374b-5p
- hsa-let-7f-5p
- hsa-miR-153-3p
- hsa-miR-18a-3p
- hsa-miR-19a-3p
- hsa-miR-218-5p
- hsa-miR-30e-3p
- hsa-miR-195-5p
- hsa-miR-30a-5p
- hsa-miR-7-5p
- hsa-let-7d-5p
- hsa-miR-99a-5p
- hsa-miR-222-3p
- hsa-miR-34c-5p
- hsa-miR-451a
- hsa-miR-17-5p
- hsa-let-7a-5p
- hsa-let-7c
- hsa-miR-335-5p
- hsa-miR-34b-5p
- hsa-miR-100-5p
- hsa-miR-1228-3p
- hsa-miR-106a-5p
- hsa-miR-324-5p
- hsa-let-7e-5p
- hsa-miR-196b-3p
- hsa-miR-494-3p
- hsa-miR-1296-5p
- hsa-miR-186-5p
- hsa-miR-214-3p
- hsa-miR-145-5p
- hsa-miR-27b-3p
- hsa-miR-484
- hsa-miR-935
- hsa-miR-130a-3p
- hsa-miR-331-3p
- hsa-miR-210-3p
- hsa-miR-23a-3p
- hsa-miR-361-3p
- hsa-miR-361-5p
- hsa-miR-30c-5p
- hsa-miR-598-3p
- hsa-miR-192-5p
- hsa-miR-148b-3p
- hsa-miR-1260b
- hsa-miR-98-5p
- hsa-miR-193b-3p
- hsa-miR-149-5p
- hsa-miR-182-5p
- hsa-miR-133a-3p
- hsa-miR-93-5p
- hsa-miR-330-5p
- hsa-let-7f-2-3p
- hsa-miR-26b-5p
- hsa-let-7c-5p
- hsa-miR-10b-5p
- hsa-miR-34a-5p
- hsa-miR-769-3p
- hsa-miR-320a-3p
- hsa-miR-744-5p
- hsa-miR-25-3p
- hsa-miR-877-3p
- hsa-miR-296-3p
- hsa-miR-203a-3p
- hsa-miR-320b
- hsa-miR-330-3p
- hsa-miR-504-5p
- hsa-miR-20a-5p
- hsa-miR-200c-3p
- hsa-miR-375-3p
- hsa-miR-378a-3p
- hsa-let-7b-5p
- hsa-miR-181a-5p
- hsa-miR-125b-5p
- hsa-miR-26a-5p
- hsa-miR-346
- hsa-miR-18a-5p
- hsa-miR-15a-5p
- hsa-miR-27a-3p
